metal resistance: decreased (indium(3+))
Saccharomyces cerevisiae S288C, Saccharomyces Genome Database phenotype annotations

Parent terms: is a metal resistance: decreased

Genes whose perturbation gives this phenotype (249):
- ADE17: null, homozygous diploid, systematic mutation set, indium chloride (2.6mM) PMID:37193668
- ADH1: null, homozygous diploid, systematic mutation set, indium chloride (2.6mM) PMID:37193668
- AFB1: null, homozygous diploid, systematic mutation set, indium chloride (2.6mM) PMID:37193668
- AIM20: null, homozygous diploid, systematic mutation set, indium chloride (2.6mM) PMID:37193668
- ALK2: null, homozygous diploid, systematic mutation set, indium chloride (2.6mM) PMID:37193668
- ALT1: null, homozygous diploid, systematic mutation set, indium chloride (2.6mM) PMID:37193668
- AMD1: null, homozygous diploid, systematic mutation set, indium chloride (2.6mM) PMID:37193668
- APD1: null, homozygous diploid, systematic mutation set, indium chloride (2.6mM) PMID:37193668
- API2: null, homozygous diploid, systematic mutation set, indium chloride (2.6mM) PMID:37193668
- APT1 (adenine phosphoribosyltransferase APT1): null, homozygous diploid, systematic mutation set, indium chloride (2.6mM) PMID:37193668
- AQY2 (Aqy2p): null, homozygous diploid, systematic mutation set, indium chloride (2.6mM) PMID:37193668
- ARE2: null, homozygous diploid, systematic mutation set, indium chloride (2.6mM) PMID:37193668
- ARO1: null, homozygous diploid, systematic mutation set, indium chloride (2.6mM) PMID:37193668
- ARO2: null, homozygous diploid, systematic mutation set, indium chloride (2.6mM) PMID:37193668
- ARO7: null, homozygous diploid, systematic mutation set, indium chloride (2.6mM) PMID:37193668
- ARR1: null, homozygous diploid, systematic mutation set, indium chloride (2.6mM) PMID:37193668
- ATG23: null, homozygous diploid, systematic mutation set, indium chloride (2.6mM) PMID:37193668
- AZF1: null, homozygous diploid, systematic mutation set, indium chloride (2.6mM) PMID:37193668
- BMT2: null, homozygous diploid, systematic mutation set, indium chloride (2.6mM) PMID:37193668
- BNA4: null, homozygous diploid, systematic mutation set, indium chloride (2.6mM) PMID:37193668
- BOP3: null, homozygous diploid, systematic mutation set, indium chloride (2.6mM) PMID:37193668
- BUD27: null, homozygous diploid, systematic mutation set, indium chloride (2.6mM) PMID:37193668
- CAC2: null, homozygous diploid, systematic mutation set, indium chloride (2.6mM) PMID:37193668
- CAT2 (carnitine O-acetyltransferase CAT2): null, homozygous diploid, systematic mutation set, indium chloride (2.6mM) PMID:37193668
- CCH1: null, homozygous diploid, systematic mutation set, indium chloride (2.6mM) PMID:37193668
- CCW14: null, homozygous diploid, systematic mutation set, indium chloride (2.6mM) PMID:37193668
- CCZ1: null, homozygous diploid, systematic mutation set, indium chloride (2.6mM) PMID:37193668
- CDC73: null, homozygous diploid, systematic mutation set, indium chloride (2.6mM) PMID:37193668
- CGI121: null, homozygous diploid, systematic mutation set, indium chloride (2.6mM) PMID:37193668
- CHL4: null, homozygous diploid, systematic mutation set, indium chloride (2.6mM) PMID:37193668
- CHO2: null, homozygous diploid, systematic mutation set, indium chloride (2.6mM) PMID:37193668
- CHS3: null, homozygous diploid, systematic mutation set, indium chloride (2.6mM) PMID:37193668
- CKB1: null, homozygous diploid, systematic mutation set, indium chloride (2.6mM) PMID:37193668
- CLB3: null, homozygous diploid, systematic mutation set, indium chloride (2.6mM) PMID:37193668
- CMR3: null, homozygous diploid, systematic mutation set, indium chloride (2.6mM) PMID:37193668
- CNB1: null, homozygous diploid, systematic mutation set, indium chloride (2.6mM) PMID:37193668
- CRN1: null, homozygous diploid, systematic mutation set, indium chloride (2.6mM) PMID:37193668
- CSG2: null, homozygous diploid, systematic mutation set, indium chloride (2.6mM) PMID:37193668
- CSM4: null, homozygous diploid, systematic mutation set, indium chloride (2.6mM) PMID:37193668
- CSS3: null, homozygous diploid, systematic mutation set, indium chloride (2.6mM) PMID:37193668
- CST26: null, homozygous diploid, systematic mutation set, indium chloride (2.6mM) PMID:37193668
- CYB5: null, homozygous diploid, systematic mutation set, indium chloride (2.6mM) PMID:37193668
- DER1: null, homozygous diploid, systematic mutation set, indium chloride (2.6mM) PMID:37193668
- DFP2: null, homozygous diploid, systematic mutation set, indium chloride (2.6mM) PMID:37193668
- DLD2: null, homozygous diploid, systematic mutation set, indium chloride (2.6mM) PMID:37193668
- DPI35: null, homozygous diploid, systematic mutation set, indium chloride (2.6mM) PMID:37193668
- DRS2: null, homozygous diploid, systematic mutation set, indium chloride (2.6mM) PMID:37193668
- EAF1: null, homozygous diploid, systematic mutation set, indium chloride (2.6mM) PMID:37193668
- ECM19: null, homozygous diploid, systematic mutation set, indium chloride (2.6mM) PMID:37193668
- ECM7: null, homozygous diploid, systematic mutation set, indium chloride (2.6mM) PMID:37193668
- ECM8: null, homozygous diploid, systematic mutation set, indium chloride (2.6mM) PMID:37193668
- EDS1: null, homozygous diploid, systematic mutation set, indium chloride (2.6mM) PMID:37193668
- EMC1: null, homozygous diploid, systematic mutation set, indium chloride (2.6mM) PMID:37193668
- EMC5: null, homozygous diploid, systematic mutation set, indium chloride (2.6mM) PMID:37193668
- EMP46: null, homozygous diploid, systematic mutation set, indium chloride (2.6mM) PMID:37193668
- ERD1: null, homozygous diploid, systematic mutation set, indium chloride (2.6mM) PMID:37193668
- ERG6: null, homozygous diploid, systematic mutation set, indium chloride (2.6mM) PMID:37193668
- ERP1: null, homozygous diploid, systematic mutation set, indium chloride (2.6mM) PMID:37193668
- ERV29: null, homozygous diploid, systematic mutation set, indium chloride (2.6mM) PMID:37193668
- FAR11: null, homozygous diploid, systematic mutation set, indium chloride (2.6mM) PMID:37193668
- FAR3: null, homozygous diploid, systematic mutation set, indium chloride (2.6mM) PMID:37193668
- FAT1: null, homozygous diploid, systematic mutation set, indium chloride (2.6mM) PMID:37193668
- FLC2: null, homozygous diploid, systematic mutation set, indium chloride (2.6mM) PMID:37193668
- FMP23: null, homozygous diploid, systematic mutation set, indium chloride (2.6mM) PMID:37193668
- FRE8: null, homozygous diploid, systematic mutation set, indium chloride (2.6mM) PMID:37193668
- FRT2: null, homozygous diploid, systematic mutation set, indium chloride (2.6mM) PMID:37193668
- FUN14: null, homozygous diploid, systematic mutation set, indium chloride (2.6mM) PMID:37193668
- FUN30: null, homozygous diploid, systematic mutation set, indium chloride (2.6mM) PMID:37193668
- FUS3: null, homozygous diploid, systematic mutation set, indium chloride (2.6mM) PMID:37193668
- FYV10: null, homozygous diploid, systematic mutation set, indium chloride (2.6mM) PMID:37193668
- GAS2 (1,3-beta-glucanosyltransferase): null, homozygous diploid, systematic mutation set, indium chloride (2.6mM) PMID:37193668
- GCS1: null, homozygous diploid, systematic mutation set, indium chloride (2.6mM) PMID:37193668
- GOS1: null, homozygous diploid, systematic mutation set, indium chloride (2.6mM) PMID:37193668
- GPB2: null, homozygous diploid, systematic mutation set, indium chloride (2.6mM) PMID:37193668
- GRR1: null, homozygous diploid, systematic mutation set, indium chloride (2.6mM) PMID:37193668
- GSF2: null, homozygous diploid, systematic mutation set, indium chloride (2.6mM) PMID:37193668
- GTR1 (Rag GTPase GTR1): null, homozygous diploid, systematic mutation set, indium chloride (2.6mM) PMID:37193668
- GUP1: null, homozygous diploid, systematic mutation set, indium chloride (2.6mM) PMID:37193668
- GYP1: null, homozygous diploid, systematic mutation set, indium chloride (2.6mM) PMID:37193668
- HAC1: null, homozygous diploid, indium chloride (2.6mM) PMID:37193668; null, homozygous diploid, systematic mutation set, indium chloride (2.6mM) PMID:37193668
- HEK2 (Hek2p): null, homozygous diploid, systematic mutation set, indium chloride (2.6mM) PMID:37193668
- HEL2 (E3 ubiquitin-protein ligase HEL2): null, homozygous diploid, systematic mutation set, indium chloride (2.6mM) PMID:37193668
- HIR1: null, homozygous diploid, systematic mutation set, indium chloride (2.6mM) PMID:37193668
- HMT1: null, homozygous diploid, systematic mutation set, indium chloride (2.6mM) PMID:37193668
- HOC1: null, homozygous diploid, systematic mutation set, indium chloride (2.6mM) PMID:37193668
- HPC2: null, homozygous diploid, systematic mutation set, indium chloride (2.6mM) PMID:37193668
- HSP26 (chaperone protein HSP26): null, homozygous diploid, systematic mutation set, indium chloride (2.6mM) PMID:37193668
- HTA2: null, homozygous diploid, systematic mutation set, indium chloride (2.6mM) PMID:37193668
- HUR1: null, homozygous diploid, systematic mutation set, indium chloride (2.6mM) PMID:37193668
- ICP55: null, homozygous diploid, systematic mutation set, indium chloride (2.6mM) PMID:37193668
- ICS2: null, homozygous diploid, systematic mutation set, indium chloride (2.6mM) PMID:37193668
- ICY1: null, homozygous diploid, systematic mutation set, indium chloride (2.6mM) PMID:37193668
- IKI3: null, homozygous diploid, systematic mutation set, indium chloride (2.6mM) PMID:37193668
- INA1: null, homozygous diploid, systematic mutation set, indium chloride (2.6mM) PMID:37193668
- IRA2: null, homozygous diploid, systematic mutation set, indium chloride (2.6mM) PMID:37193668
- IRC25: null, homozygous diploid, systematic mutation set, indium chloride (2.6mM) PMID:37193668
- IRE1: null, homozygous diploid, indium chloride (2.6mM) PMID:37193668; null, homozygous diploid, systematic mutation set, indium chloride (2.6mM) PMID:37193668
- ISN1: null, homozygous diploid, systematic mutation set, indium chloride (2.6mM) PMID:37193668
- IST3: null, homozygous diploid, systematic mutation set, indium chloride (2.6mM) PMID:37193668
- ITR1: null, homozygous diploid, systematic mutation set, indium chloride (2.6mM) PMID:37193668
- KIN3: null, homozygous diploid, systematic mutation set, indium chloride (2.6mM) PMID:37193668
- KIP1: null, homozygous diploid, systematic mutation set, indium chloride (2.6mM) PMID:37193668
- LDB18 (Ldb18p): null, homozygous diploid, systematic mutation set, indium chloride (2.6mM) PMID:37193668
- LDH1 (triacylglycerol lipase): null, homozygous diploid, systematic mutation set, indium chloride (2.6mM) PMID:37193668
- LDS1: null, homozygous diploid, systematic mutation set, indium chloride (2.6mM) PMID:37193668
- LSM7: null, homozygous diploid, systematic mutation set, indium chloride (2.6mM) PMID:37193668
- LYS1: null, homozygous diploid, systematic mutation set, indium chloride (2.6mM) PMID:37193668
- MAG2: null, homozygous diploid, systematic mutation set, indium chloride (2.6mM) PMID:37193668
- MAY24: null, homozygous diploid, systematic mutation set, indium chloride (2.6mM) PMID:37193668
- MDM1: null, homozygous diploid, systematic mutation set, indium chloride (2.6mM) PMID:37193668
- MFA1 (mating pheromone a): null, homozygous diploid, systematic mutation set, indium chloride (2.6mM) PMID:37193668
- MIT1: null, homozygous diploid, systematic mutation set, indium chloride (2.6mM) PMID:37193668
- MIX23: null, homozygous diploid, systematic mutation set, indium chloride (2.6mM) PMID:37193668
- MNN10: null, homozygous diploid, systematic mutation set, indium chloride (2.6mM) PMID:37193668
- MOH1: null, homozygous diploid, systematic mutation set, indium chloride (2.6mM) PMID:37193668
- MPD2 (protein disulfide isomerase MPD2): null, homozygous diploid, systematic mutation set, indium chloride (2.6mM) PMID:37193668
- MSC3: null, homozygous diploid, systematic mutation set, indium chloride (2.6mM) PMID:37193668
- MSH5: null, homozygous diploid, systematic mutation set, indium chloride (2.6mM) PMID:37193668
- MSI1: null, homozygous diploid, systematic mutation set, indium chloride (2.6mM) PMID:37193668
- MSN5: null, homozygous diploid, systematic mutation set, indium chloride (2.6mM) PMID:37193668
- MUB1: null, homozygous diploid, systematic mutation set, indium chloride (2.6mM) PMID:37193668
- MUM2: null, homozygous diploid, systematic mutation set, indium chloride (2.6mM) PMID:37193668
- MVP1: null, homozygous diploid, systematic mutation set, indium chloride (2.6mM) PMID:37193668
- NBP2: null, homozygous diploid, systematic mutation set, indium chloride (2.6mM) PMID:37193668
- NCL1: null, homozygous diploid, systematic mutation set, indium chloride (2.6mM) PMID:37193668
- NFG1: null, homozygous diploid, systematic mutation set, indium chloride (2.6mM) PMID:37193668
- NGR1: null, homozygous diploid, systematic mutation set, indium chloride (2.6mM) PMID:37193668
- NHA1: null, homozygous diploid, systematic mutation set, indium chloride (2.6mM) PMID:37193668
- NHP10: null, homozygous diploid, systematic mutation set, indium chloride (2.6mM) PMID:37193668
- NPL4: null, homozygous diploid, systematic mutation set, indium chloride (2.6mM) PMID:37193668
- NRS1: null, homozygous diploid, systematic mutation set, indium chloride (2.6mM) PMID:37193668
- NUP170: null, homozygous diploid, systematic mutation set, indium chloride (2.6mM) PMID:37193668
- NUP2: null, homozygous diploid, systematic mutation set, indium chloride (2.6mM) PMID:37193668
- OAF1 (oleate-activated transcription factor OAF1): null, homozygous diploid, systematic mutation set, indium chloride (2.6mM) PMID:37193668
- OGG1: null, homozygous diploid, systematic mutation set, indium chloride (2.6mM) PMID:37193668
- OLA1: null, homozygous diploid, systematic mutation set, indium chloride (2.6mM) PMID:37193668
- OPY1 (Opy1p): null, homozygous diploid, systematic mutation set, indium chloride (2.6mM) PMID:37193668
- PAC10: null, homozygous diploid, systematic mutation set, indium chloride (2.6mM) PMID:37193668
- PAU23: null, homozygous diploid, systematic mutation set, indium chloride (2.6mM) PMID:37193668
- PBI2: null, homozygous diploid, systematic mutation set, indium chloride (2.6mM) PMID:37193668
- PDL32: null, homozygous diploid, systematic mutation set, indium chloride (2.6mM) PMID:37193668
- PDR8: null, homozygous diploid, systematic mutation set, indium chloride (2.6mM) PMID:37193668
- PER33: null, homozygous diploid, systematic mutation set, indium chloride (2.6mM) PMID:37193668
- PHO3: null, homozygous diploid, systematic mutation set, indium chloride (2.6mM) PMID:37193668
- PHO5: null, homozygous diploid, systematic mutation set, indium chloride (2.6mM) PMID:37193668
- PIN4: null, homozygous diploid, systematic mutation set, indium chloride (2.6mM) PMID:37193668
- PMR1: null, homozygous diploid, systematic mutation set, indium chloride (2.6mM) PMID:37193668
- PPR1: null, homozygous diploid, systematic mutation set, indium chloride (2.6mM) PMID:37193668
- PRM6: null, homozygous diploid, systematic mutation set, indium chloride (2.6mM) PMID:37193668
- PTC3: null, homozygous diploid, systematic mutation set, indium chloride (2.6mM) PMID:37193668
- PUT7 (Put7p): null, homozygous diploid, systematic mutation set, indium chloride (2.6mM) PMID:37193668
- QDR3: null, homozygous diploid, systematic mutation set, indium chloride (2.6mM) PMID:37193668
- RAD14: null, homozygous diploid, systematic mutation set, indium chloride (2.6mM) PMID:37193668
- RAD16: null, homozygous diploid, systematic mutation set, indium chloride (2.6mM) PMID:37193668
- RAV1: null, homozygous diploid, systematic mutation set, indium chloride (2.6mM) PMID:37193668
- RCI37 (Rci37p): null, homozygous diploid, systematic mutation set, indium chloride (2.6mM) PMID:37193668
- RCN2: null, homozygous diploid, systematic mutation set, indium chloride (2.6mM) PMID:37193668
- RCO1 (Rco1p): null, homozygous diploid, systematic mutation set, indium chloride (2.6mM) PMID:37193668
- RDH54: null, homozygous diploid, systematic mutation set, indium chloride (2.6mM) PMID:37193668
- REG2: null, homozygous diploid, systematic mutation set, indium chloride (2.6mM) PMID:37193668
- REX2: null, homozygous diploid, systematic mutation set, indium chloride (2.6mM) PMID:37193668
- RIC1 (Ric1p): null, homozygous diploid, systematic mutation set, indium chloride (2.6mM) PMID:37193668
- RIM15: null, homozygous diploid, systematic mutation set, indium chloride (2.6mM) PMID:37193668
- RNP1: null, homozygous diploid, systematic mutation set, indium chloride (2.6mM) PMID:37193668
- ROX1: null, homozygous diploid, systematic mutation set, indium chloride (2.6mM) PMID:37193668
- RPL17B: null, homozygous diploid, systematic mutation set, indium chloride (2.6mM) PMID:37193668
- RPL19A: null, homozygous diploid, systematic mutation set, indium chloride (2.6mM) PMID:37193668
- RPL19B: null, homozygous diploid, systematic mutation set, indium chloride (2.6mM) PMID:37193668
- RPL36A: null, homozygous diploid, systematic mutation set, indium chloride (2.6mM) PMID:37193668
- RPS10B (40S ribosomal protein eS10 RPS10B): null, homozygous diploid, systematic mutation set, indium chloride (2.6mM) PMID:37193668
- RPS1A: null, homozygous diploid, systematic mutation set, indium chloride (2.6mM) PMID:37193668
- RPS25B: null, homozygous diploid, systematic mutation set, indium chloride (2.6mM) PMID:37193668
- RPS27B: null, homozygous diploid, systematic mutation set, indium chloride (2.6mM) PMID:37193668
- RPS6B: null, homozygous diploid, systematic mutation set, indium chloride (2.6mM) PMID:37193668
- RPS7B: null, homozygous diploid, systematic mutation set, indium chloride (2.6mM) PMID:37193668
- RRT2 (diphthamide synthase): null, homozygous diploid, systematic mutation set, indium chloride (2.6mM) PMID:37193668
- RTF1: null, homozygous diploid, systematic mutation set, indium chloride (2.6mM) PMID:37193668
- SAC1: null, homozygous diploid, systematic mutation set, indium chloride (2.6mM) PMID:37193668
- SAC7: null, homozygous diploid, systematic mutation set, indium chloride (2.6mM) PMID:37193668
- SAK1: null, homozygous diploid, systematic mutation set, indium chloride (2.6mM) PMID:37193668
- SAS3 (histone acetyltransferase): null, homozygous diploid, systematic mutation set, indium chloride (2.6mM) PMID:37193668
- SCS22: null, homozygous diploid, systematic mutation set, indium chloride (2.6mM) PMID:37193668
- SCT1: null, homozygous diploid, systematic mutation set, indium chloride (2.6mM) PMID:37193668
- SEA4: null, homozygous diploid, systematic mutation set, indium chloride (2.6mM) PMID:37193668
- SEC66: null, homozygous diploid, systematic mutation set, indium chloride (2.6mM) PMID:37193668
- SEF1: null, homozygous diploid, systematic mutation set, indium chloride (2.6mM) PMID:37193668
- SEO1 (putative permease SEO1): null, homozygous diploid, systematic mutation set, indium chloride (2.6mM) PMID:37193668
- SFT2: null, homozygous diploid, systematic mutation set, indium chloride (2.6mM) PMID:37193668
- SGF73: null, homozygous diploid, systematic mutation set, indium chloride (2.6mM) PMID:37193668
- SHE1: null, homozygous diploid, systematic mutation set, indium chloride (2.6mM) PMID:37193668
- SIF2: null, homozygous diploid, systematic mutation set, indium chloride (2.6mM) PMID:37193668
- SLC1: null, homozygous diploid, systematic mutation set, indium chloride (2.6mM) PMID:37193668
- SLT2: null, homozygous diploid, indium chloride (2.6mM) PMID:37193668
- SMA2: null, homozygous diploid, systematic mutation set, indium chloride (2.6mM) PMID:37193668
- SMP1: null, homozygous diploid, systematic mutation set, indium chloride (2.6mM) PMID:37193668
- SNF6 (Snf6p): null, homozygous diploid, systematic mutation set, indium chloride (2.6mM) PMID:37193668
- SOH1: null, homozygous diploid, systematic mutation set, indium chloride (2.6mM) PMID:37193668
- SPG5: null, homozygous diploid, systematic mutation set, indium chloride (2.6mM) PMID:37193668
- SPT3 (transcriptional regulator SPT3): null, homozygous diploid, systematic mutation set, indium chloride (2.6mM) PMID:37193668
- SRB2: null, homozygous diploid, systematic mutation set, indium chloride (2.6mM) PMID:37193668
- SRN2: null, homozygous diploid, systematic mutation set, indium chloride (2.6mM) PMID:37193668
- SRO77: null, homozygous diploid, systematic mutation set, indium chloride (2.6mM) PMID:37193668
- SUR1: null, homozygous diploid, systematic mutation set, indium chloride (2.6mM) PMID:37193668
- SUR7: null, homozygous diploid, systematic mutation set, indium chloride (2.6mM) PMID:37193668
- SWD1: null, homozygous diploid, systematic mutation set, indium chloride (2.6mM) PMID:37193668
- SWH1: null, homozygous diploid, systematic mutation set, indium chloride (2.6mM) PMID:37193668
- SWI4: null, homozygous diploid, systematic mutation set, indium chloride (2.6mM) PMID:37193668
- SWI5: null, homozygous diploid, systematic mutation set, indium chloride (2.6mM) PMID:37193668
- SWM1: null, homozygous diploid, systematic mutation set, indium chloride (2.6mM) PMID:37193668
- SYN8: null, homozygous diploid, systematic mutation set, indium chloride (2.6mM) PMID:37193668
- TBS1: null, homozygous diploid, systematic mutation set, indium chloride (2.6mM) PMID:37193668
- TCM62: null, homozygous diploid, systematic mutation set, indium chloride (2.6mM) PMID:37193668
- TDP1: null, homozygous diploid, systematic mutation set, indium chloride (2.6mM) PMID:37193668
- TIP1: null, homozygous diploid, systematic mutation set, indium chloride (2.6mM) PMID:37193668
- TPO1: null, homozygous diploid, systematic mutation set, indium chloride (2.6mM) PMID:37193668
- TPS1: null, homozygous diploid, systematic mutation set, indium chloride (2.6mM) PMID:37193668
- TRE1: null, homozygous diploid, systematic mutation set, indium chloride (2.6mM) PMID:37193668
- UBP14: null, homozygous diploid, systematic mutation set, indium chloride (2.6mM) PMID:37193668
- UBP3: null, homozygous diploid, systematic mutation set, indium chloride (2.6mM) PMID:37193668
- UBR1: null, homozygous diploid, systematic mutation set, indium chloride (2.6mM) PMID:37193668
- UBX6: null, homozygous diploid, systematic mutation set, indium chloride (2.6mM) PMID:37193668
- UIP4: null, homozygous diploid, systematic mutation set, indium chloride (2.6mM) PMID:37193668
- URA7: null, homozygous diploid, systematic mutation set, indium chloride (2.6mM) PMID:37193668
- VHS3: null, homozygous diploid, systematic mutation set, indium chloride (2.6mM) PMID:37193668
- VPS4: null, homozygous diploid, systematic mutation set, indium chloride (2.6mM) PMID:37193668
- VPS5: null, homozygous diploid, systematic mutation set, indium chloride (2.6mM) PMID:37193668
- VPS55: null, homozygous diploid, systematic mutation set, indium chloride (2.6mM) PMID:37193668
- VPS8: null, homozygous diploid, systematic mutation set, indium chloride (2.6mM) PMID:37193668
- YBL028C: null, homozygous diploid, systematic mutation set, indium chloride (2.6mM) PMID:37193668
- YBL071C: null, homozygous diploid, systematic mutation set, indium chloride (2.6mM) PMID:37193668
- YBL096C: null, homozygous diploid, systematic mutation set, indium chloride (2.6mM) PMID:37193668
- YBP1: null, homozygous diploid, systematic mutation set, indium chloride (2.6mM) PMID:37193668
- YBR027C: null, homozygous diploid, systematic mutation set, indium chloride (2.6mM) PMID:37193668
- YBR053C: null, homozygous diploid, systematic mutation set, indium chloride (2.6mM) PMID:37193668
- YBR062C (uncharacterized protein): null, homozygous diploid, systematic mutation set, indium chloride (2.6mM) PMID:37193668
- YBR184W: null, homozygous diploid, systematic mutation set, indium chloride (2.6mM) PMID:37193668
- YEH2: null, homozygous diploid, systematic mutation set, indium chloride (2.6mM) PMID:37193668
- YIR020C: null, homozygous diploid, systematic mutation set, indium chloride (2.6mM) PMID:37193668
- YKR104W: null, homozygous diploid, systematic mutation set, indium chloride (2.6mM) PMID:37193668
- YLL053C: null, homozygous diploid, systematic mutation set, indium chloride (2.6mM) PMID:37193668
- YLR036C: null, homozygous diploid, systematic mutation set, indium chloride (2.6mM) PMID:37193668
- YLR177W: null, homozygous diploid, systematic mutation set, indium chloride (2.6mM) PMID:37193668
- YLR415C: null, homozygous diploid, systematic mutation set, indium chloride (2.6mM) PMID:37193668
- YLR456W: null, homozygous diploid, systematic mutation set, indium chloride (2.6mM) PMID:37193668
- YME1: null, homozygous diploid, systematic mutation set, indium chloride (2.6mM) PMID:37193668
- YPR172W: null, homozygous diploid, systematic mutation set, indium chloride (2.6mM) PMID:37193668
- YPR195C: null, homozygous diploid, systematic mutation set, indium chloride (2.6mM) PMID:37193668
- YPT7: null, homozygous diploid, systematic mutation set, indium chloride (2.6mM) PMID:37193668
- YTA7 (chromatin segregase YTA7): null, homozygous diploid, systematic mutation set, indium chloride (2.6mM) PMID:37193668
